Streptomyces viridosporus ATCC 14672: curated Gene Ontology annotations
Source: UniProt-GOA
Evidence codes: EXP inferred from experiment; ISS sequence or structural similarity

L-glutamate oxidase activity (molecular function, GO:0050025)
- lgoX (L-glutamate oxidase precursor): enables, EXP PMID:27693490; enables, EXP PMID:24657922

extracellular region (cellular component, GO:0005576)
- lgoX: located in, ISS
